# PMC5691083-41467 2017 859 MOESM6 ESM.xlsx-FDR 0 1 RELB RNAi-Unnamed 1 RELB

Organism: Homo sapiens
Source: Enrichr library Rummagene transcription factors
Set type: gene sets mined from supplementary tables of open-access papers
Resource: https://rummagene.com/

Genes (1590):
RBBP9, TCEAL9, PLXNA3, WNT5B, SPA17, MCL1, HMMR, SGO1, TMEM14C, APP, GKAP1, PTPRR, ZYX, PAICS, GRN, CKAP2, EIF4EBP2, NFE2L2, UNC119, NARS2, ABCF2-H2BK1, SLC3A1, NUP50, SLF1, GCLC,
TKT, TNFRSF10C, DSN1, LEPR, MNS1, AKR1B15, SIK3, SCNN1A, TMEM87B, PAPOLA, WDR45, PLCL2, UBE2T, MPP4, HJURP, SELENOS, GINS2, JMJD6, AAMP, ARID1A, MMUT, PRKCQ, LSM14A, SPP1, WDR41,
ABCC2, FANCC, CD83, ATP2A2, SYK, HAT1, YAF2, PHF3, GPR137B, WDR12, HPRT1, CRIPT, MYH9, AGTR1, ARL4A, KLHDC10, RFC4, DNAJB4, POLG2, ACTL6A, TNFRSF10A, ARMC7, THAP1, SHROOM3, RAB26,
CBLB, RBL1, CDC45, NUDT6, DIXDC1, PABIR2, SNAI2, PDLIM5, LARP4, SNTA1, E2F8, ABLIM3, PRB2, MVP, FAM86B2, TSPAN17, TIPIN, HBEGF, UBXN11, EIF1AX, SERPINB8, TP53INP2, SMIM11, RMI1, LPXN,
DGCR6L, PDLIM7, BTF3, CYB5R3, H4C5, MAP3K1, CDC16, NDEL1, GPX1, ATG4A, P4HB, SCYL1, MCM8, MRPL40, ANAPC7, OLFM1, AHCYL1, DEPDC1, PSRC1, TNFRSF10D, NEK2, ABCF2, GINS4, MR1, CEP63,
LIAS, BCL2L11, RUVBL2, DBP, OCIAD2, ABCE1, PARP12, COPZ2, POLE2, NGLY1, OAT, CCDC18, ACSL4, ITGB3BP, KCTD18, UAP1, XRCC6, EXOSC10, USP3, TARDBP, HNRNPU, SON, ATG4C, SERPINE2, EXOSC3,
DGCR6, MSRB2, EPHA4, CANT1, PAIP1, TTPAL, TMED9, ATP6V0D1, RAB3IP, ATP5MC2, CES1, UPF3A, TNC, AGMO, TUBB6, DBNDD2, RIF1, ITGB3, MRPS22, CBY3, PLOD1, MYD88, IFI27L1, KCNN4, CDC42EP2,
PIGW, LGALS7, ROPN1L, NECAP2, H2BC11, TUT7, PARD6B, ING3, SPHK1, DEXI, DMRTA2, MMP10, PRB3, PIK3C2A, CEMIP2, CPNE4, DNAJB2, KLRG1, SEH1L, NNT, DGKD, WDHD1, ERI2, IFNE, FOXK1,
H4C8, RIN2, ARHGAP31, CCNYL1, U2AF2, SF3A1, NIF3L1, DCDC2, MAMLD1, IRX3, SLTM, PSMA4, MRPS21, RFC2, IER3, TTC32, TMED3, UNC45A, FOXD1, FAM177A1, PRKAR1B, MRI1, OLFML2A, IFFO1, GMCL1,
AKAP13, LRRC58, TCEAL1, SMC6, TICAM2, PGM2L1, MANF, TMEM80, USP33, BIVM, EEF1AKMT2, RBM12, ZMYM4, MCM2, FOSB, GCLM, MDK, TFG, PRIM1, NSD2, SH3PXD2B, VPS37B, DTX2, HHEX, LCP1,
DDX39A, FXR1, PGD, BBS7, H2AZ2, YPEL2, CDC6, NKX2-5, STARD10, SMPD1, TINF2, CLN8, DAAM1, PRB4, WDR4, EXOSC9, TBC1D17, H4C16, GNL3L, H2AC4, ING2, UGP2, CCT8, UBR7, TMEM185B,
TMEM59L, CDKN1A, SERBP1, ACTG2, RAD54L, TCF7L2, JUP, S100A13, MAGEH1, CMTM8, AKR1C1, PPM1B, RRP9, TPD52, SMTN, ABCC5, RFC3, PIGO, MCM3, DUSP4, LAMA5, CCNB1, ARHGAP11A, APOBEC3H, VCPIP1,
NUP88, BACE1, NSDHL, G2E3, CCDC121, F8A2, CD151, SRRM1, HIP1, POLQ, DCAF13, SPPL2A, VANGL2, GLTP, PARVA, PPP1R3C, CDK5RAP2, RTL8A, PUS7L, MRPS33, TMEM154, KCTD3, ZNF217, CAPNS1, AKAP17BP,
SPOCD1, PRIMPOL, NRIP3, ANXA13, UBE3D, PLSCR3, G6PD, NUP107, H2AJ, NOP56, ALOX5AP, FLNC, FBXO32, CISD1, CALY, SLC25A15, SH3BP5L, CREB3, BRCA1, RBM25, NTHL1, SARS2, GNPTG, STC1, CPSF3,
TMEM191C, GLIPR2, RPL37, APAF1, IFI27, ZNF511, TSPAN9, CENPK, QKI, PHC2, EXTL2, ITPR2, MAML1, SHMT1, DCUN1D3, GSR, SIK1, TTC9C, RBM46, ZNF800, SSB, SFXN3, DPCD, PTGES2, MNDA,
TRIM32, TMEM92, ANKRD29, PNN, SMAP1, PPM1H, RUMY1, CD99, MIX23, TRIM6, SULT2B1, GOLGB1, CHD2, RHOC, EFEMP1, ADORA1, PRH1, CCN2, EID3, ZHX2, HMGN2, BACE2, RDM1, FKBP10, HNRNPC,
FPGS, STXBP5, SULT1A2, KIF27, SUSD6, TERF2IP, DSE, CDC50A, SPIC, KIFAP3, SDC1, SERTAD3, RMDN1, DYNC2I2, CHAF1B, BIN1, NRDC, KTN1, ARRB2, FAM117B, CGB1, CDC25C, CDC25B, TMEM45A, URGCP,
KIF20B, WRNIP1, HMGB1, RASGRP3, CLP1, IDS, ITM2B, ZNF562, SGK1, H4C13, TRIM44, ADSS2, EXOC6, NRSN2, ACOT1, CEP152, CPAP, UPK1B, TSNAX, CYB5R1, BRIX1, HNRNPCL1, RAI14, STRBP, DKK3,
SMAD6, MAX, DSCC1, EEF2KMT, SASH1, HBP1, TCEAL5, H4C3, AKAP17A, TXNDC12, TENT4A, VOPP1, ACTA2, RABAC1, TOR1AIP2, ARF1, AVL9, DUT, CYP4F3, HAUS8, TAPBP, TAGLN, P3H2, TMEM97, SRP9,
CRIP2, ANKRD50, BLM, MSRB3, ACYP1, CABLES2, HECTD3, ITCH, CCN1, ZFYVE19, TLN1, SAP30BP, RNASEH2A, TNFRSF10B, CD302, SND1, ANKRD28, FXYD5, PXN, FAM174A, COQ3, DPH2, CGN, TNS3, SERTAD1,
RTL8B, SRSF3, CSNK2A3, HSP90B2P, TPST2, RIMKLB, ZNF266, RTN4IP1, DNAJC3, DUSP11, TRIP13, RECK, PSMC5, CSRNP1, ADD3, LGALS7B, SENP6, BIRC3, TOM1, CKS2, GALNT9, HELLS, NFIL3, ACTR1A, PRB1,
CCDC34, RBM17, ARPC1A, GMCL2, BRI3BP, PALLD, G3BP2, NICN1, SARNP, DDX24, DHFR2, ZNF219, RHPN2, COL6A1, USP13, RPS6KA5, PRSS2, AKR1C4, KCTD6, PIGF, FSCN1, TRIM59, TMBIM1, SEL1L3, SLC47A2,
FOXN3, DCK, ARF4, MYO1C, CGB8, TRANK1, MCRS1, UGGT2, ANXA2, CDCP1, CLIP1, ATG5, SH3GLB1, ARPC2, JAZF1, NET1, MACROH2A1, CENPA, PDE3B, KCNG1, CD63, TSC1, PCDHB2, KCTD20, ANKRD16,
TMEM14DP, PCM1, RAPH1, SLC2A3, CLDND2, PPID, ANKRD12, YIPF4, DNAJC4, ZMYND19, SLC39A14, AEBP2, KIAA0232, UNG, CHST7, PRDX5, PITPNM1, GLIPR1, FBL, ITGA2, NT5DC1, ITPKB, HSD17B6, SAR1B, EXOC7,
MKNK2, SNRPA, BLOC1S2, DBNDD1, MAP4K2, AMHR2, MRPS18B, ULBP1, ZBTB14, CERCAM, STX5, DNAJB11, ZNF561, CYP26A1, FGF9, YIF1B, HAUS1, CENPU, SLC6A15, MSH6, TIPE3, SOX7, ZNF580, FAM86B1, PREP,
DCLK2, H4C15, CORO6, TRAPPC5, NCDN, TNFSF9, PCBP4, SNW1, INPP1, FHL2, KDSR, LRRC8D, EEF1B2, CAMLG, KLF6, RPL12, HNRNPCL2, WDR1, HPGD, TCP1, BOLA2B, GABARAPL3, RAD54B, LDAF1, PRR13,
MLH1, FURIN, FRYL, GDI1, SFMBT1, FAM43A, ZBTB47, HAGHL, NT5E, VCL, SERPINE1, GCSH, AP1G1, AURKA, CTSL, DDA1, APOBEC3G, TCEAL3, MPV17, HNRNPH1, MAP7D1, NAA11, PRMT5, KIF15, SRBD1,
AKR1C2, UBE2D2, PPFIBP1, RUVBL1, RAB11FIP1, CD44, SIL1, DHRS2, NSMCE4A, CHEK1, NEIL3, KIF1B, CAPN2, DCTPP1, H4C1, MTUS1, KDM5B, CCT7, VASP, CCNB2, CSNK1G1, FOXRED2, PRSS1, BTG2, SEC22B,
DYNLT2B, BIRC7, NTRK1, BCL11A, H4C9, FAM81A, MELK, MIDN, RGMB, USP14, ZNHIT1, CRELD1, ELL2, RSRC2, H2AC8, SDF2, CUTC, NUP155, ATP1A1, MYO5B, GUK1, ANPEP, DYNLT3, EFCAB14, RPAIN,
ABCG2, SLC25A23, STK32B, CES1P1, TUBB2A, CRMP1, MEGF6, SOCS2, TFAP2A, MSN, HAPLN3, FBXO4, PABPC4L, POPDC1, PROS1, HMBS, CAPRIN1, RNASEH2B, THBS1, MYH15, CAMK2D, EBNA1BP2, CTDP1, EMG1, ZC3H12A,
ZBTB44, NAA16, CDH2, EXOSC8, SEC61A1, SH3KBP1, P4HTM, ASB6, VAMP4, ITPRIP, POLR3K, PRSS3P2, BOLA2, KPNA2, IL15, XYLT1, SLC16A3, METTL6, TOMM34, SLC25A10, NAE1, PNPT1, VPS4B, GPR75-ASB3, ZCCHC14,
NHP2, SLC6A2, GREM1, KHNYN, RPL36A, AAAS, DCLRE1A, ARRDC3, ACOT2, HM13, OMA1, TSPYL2, GBP2, COX20, GLS, DNAJB12, APOBEC3F, COMMD6, PSMA2, ULBP3, GABBR2, PLAU, PRR11, ZNF280D, IDH3B,
PDSS1, DAGLA, NFE2L3, TANC2, SVIL, DHFR, RELB, DHRS11, HDHD5, MPC1, DBN1, SKIC2, CD59, TRPC4AP, MED20, CDKN3, VDR, PARP2, PBK, BICRAL, TMEM191B, AP2S1, KCTD11, MAGED1, CYP26B1,
DYRK3, APIP, GNAS, AIMP2, KCMF1, EFNA1, CCDC88A, CDK2AP2, GPR87, DNA2, PBLD, CUL4A, P4HA2, CCDC93, TPST1, YWHAZ, TRAPPC1, FBXW7, IFI27L2, CSE1L, ATOSA, PRH2, TENT5C, PDIA5, H4C4,
SUCLG2, IMMT, TCEA1, RTL8C, ZNF318, CDC7, STK3, APOBEC3B, TMEM98, PDRG1, CCNYL3, TXNL4A, APOH, L2HGDH, FST, INPPL1, PAPLN, BTN2A1, DEDD, CSDE1, MAP7D3, PSME3, NUTF2, ANKRD37, RAP1GAP,
CHRNA9, MRPL23, TMEM170B, SULT1A4, SC5D, SLBP, LARP6, KDM3A, DNAJB14, PLAT, ZC3H10, QTGAL, CENPM, EVI5L, WTAP, RUMY4, SLC10A3, DACT1, SDHAF3, THOC6, HLA-DMB, ITGA5, LGMN, ACSM3, GPSM1,
NASP, MITD1, IQCK, NUP35, LDLRAD3, PCLAF, TP63, DCAKD, SYNJ2, BCCIP, FAM3A, PCSK1N, MRPL33, HSP90AB1, ATXN1, RHPN2P1, NOCT, RBM47, STX12, BEX4, TLCD4, NUP37, NFE2L1, FANCI, ADSL,
PPP2CA, POLA1, CCNYL2, AKR1B10, ZNF557, RARA, BID, MRPL58, ZNF579, HOXA13, BTN2A2, FANCL, TMEM214, LAMP1, ITM2C, TNRC6B, CPQ, LRP10, NDUFV3, TOMM40L, PMS1, ATL1, EDEM3, PCNA, POGLUT3,
DNAJC21, CTDSPL, KCNK6, RAB3GAP1, INVS, NUF2, VAV3, HERPUD1, SMC3, SKAP2, FBXL18, DDX54, GBA1, PCBD1, IL11, ADAM19, SPATA18, TRAPPC2L, LIN9, ZNF280B, TMEM184B, ELOA, OSTC, DHRS7, LSM12,
NUSAP1, BRD7, KLHL24, PAK1IP1, CNNM3, TNFAIP8, CAV2, VIP, GRAMD1A, COL17A1, ADAMTS6, RBBP7, KTI12, HDLBP, WSB2, SLAMF9, OXSR1, PITX1, EZH2, SCG5, H2BC5, EPAS1, CHD9, FHOD3, TM9SF2,
UBR3, P3H3, EIF4B, TOLLIP, PRMT3, ZNF507, H4C14, H4C6, ABL2, MCM7, PMEPA1, PTHLH, DPYSL4, CHEK2, ABHD11, TMEM9B, GIT1, PLAUR, PPP1R18, DCTN5, FNDC3A, TBC1D19, RGS3, PYHIN1, ALG8,
ABCD3, CRBN, IGFLR1, KLHDC4, DDIT4L, KBTBD8, LGALS1, ZFP36, THOC2, RWDD3, PIR, ORC2, GRB10, DDR1, LAMP2, NOAZFP, RBBP4, CAND1, RHBDD2, RFC5, MTG1, GBP1, TNFRSF12A, WDSUB1, TMC5,
EIF2S2, NOC3L, CSNK2A1, ICE2, PLS1, AARS1, ATOX1, SLC2A6, F2RL1, SEC22C, LIN54, CSRP1, RALGDS, SULT1A3, MRPL54, SLC25A52, SLC39A6, FUBP1, TAP1, GALR2, KLHL15, SNAPC3, POLR1E, NGDN, CLMP,
PASK, GMNN, PGP, PSMG4, SRPK1, SCPEP1, PKDCC, F8A1, RAB5B, BSDC1, ATOSB, DDAH1, ANKRD13A, ENAH, TMX2, ATP5PD, EFHD2, ZMAT3, ECT2, ATF2, GMPS, SETD6, FBXO11, SIAH2, EDEM1,
NCAPG, ARPC4, CGB2, MBOAT2, TRAK1, RCN2, MID1, ZMYND11, SPCS3, COL4A2, CEP55, PRKAB2, SLC25A44, SLC2A14, THOC1, INSM1, ARG2, MED1, OIP5, CD82, RRS1, SLC33A1, MAMDC2, DUSP14, GLIS3,
COL4A1, CD81, SASS6, DCUN1D4, ADIPOR1, IGFBP7, CGB3, SGF29, PAM, AR, PMAIP1, LHX2, TMEM70, HSD17B8, DEPDC1B, CSNK1A1, ULBP2, IFNAR2, PPP4R4, BHLHE40, CABLES1, HNRNPCL4, PALS1, EEF1E1, TRIM33,
TTYH3, ABHD17B, USF2, ATP1B3, LARP1B, OPTN, HNRNPUL1, LPGAT1, LAMB2, SRFBP1, DCTN3, SNRPF, H4C2, CKAP4, WDR62, EHBP1, MT2A, SRPX, SESN1, HDDC2, CHCHD3, SKA1, CSTF3, PMF1-BGLAP, TMPO,
ATP6V1D, SGCD, TMX3, CAST, VRK1, CGB5, BTBD1, APOBEC3D, TRIM21, ING1, FAM3C, TMEM64, MTIF2, HAUS6, MON2, RETSAT, JADE1, PPP1R21, APOM, GTF2B, SYT1, KATNAL1, ZC3H14, PSAP, HSD17B14,
FXN, CMTM3, ZNF326, LAMC2, GART, PLD3, C5, RFTN1, BTN2A3P, HDX, RCCD1, AGPAT1, MYO1B, CEP78, F8A3, S100A16, H4C11, NDC80, SELENOK, CNN2, TBC1D31, MRPL24, ALG6, BPGM, TMEM134,
PDS5B, NUDCD2, PEA15, CRYZL1, ENO3, SH3BGRL3, EIF1AY, TNFAIP1, RPS24, RAB23, SLC25A51, BCAS1, NPHP3, TMEM123, CENPH, MT1X, CEP112, ISOC1, CRELD2, TYSND1, NUCLEOLIN, CORO2B, TSPO, ISYNA1, MTCP1,
NR2C1, CEP70, ERCC1, CNRIP1, ZNF697, LHB, BNC2, SLC9A1, VCAN, HNRNPH3, CEP85, BOK, NPC2, DISP1, H4C12, POLD3, TUBG1, MRE11, HECA, PCNX1, ABCC4, METTL3, TGM2, ADAM10, ARMCX6,
CENPN, NBN, TADA2A, UST, PSMG1, LTBP3, NPM3, RPL29, KIAA1958, SLC47A1, DLGAP5, SSX2IP, SLC35F3, GRIN3B, PA2G4, DTL, PHYH, IGF2R, ISG15, CTSV, MSRA, ARID2, RHOT1, GOSR2, TSEN2,
CAP1, JARID2, NOL9, APLP2, CHAMP1, SCAMP1, SNX5, TGFBR2, CIAO1, ACSL3, FEN1, SERINC3, RNF115, ELMOD2, BCAR3, CCDC14, MCM10, TRIM36, FECH, TMEM59, STAT1, SHC1, DSTN, RFX5, LRRC1,
ERCC6L, GCM1, PRKAA1, ACSF2, CHRNA5, RNFT2, MINAR1, LRR1, PSD3, BMPER, CPE, PKIA, EXOSC2, RALGAPB, THAP7, B3GALT6, PINK1, KCNK12, AKR1C3, LSR, MBTPS1, LRCH4, PRSS3, MYADM, CAPN12,
FRMD8, BTG3, EXTL3, ADNP, GPX4, MXD4, EIF2B1, INTS10, KCTD2, SPAST, HOXC6, CLYBL, COPE, MTMR2, SLC36A1, RUMY3, CHAF1A, UBA6, NR2C2AP, FIGNL1, CNKSR3, NEDD4, LYAR, ALDH3A2, DGKG,
BBS9, GAL3ST1, R3HDM1, LIMA1, ANGEL2, NR0B1, RPS6KB2, APEX1, PPP2R2A, SOX2, OSCP1, SRPRB, OTUD4, EPHB1, HINT1, PSIP1, PPFIA1, PHF20L1, MOSPD3, MED7, PMF1, MND1, SNTB2, ADM, CETN3,
ASB3, ZCWPW1, SUZ12, SURF4, SEC62, ANGPTL4, SEPTIN10, RSRC1, SEC61G, RBBP8, RRAGA, CCNB1IP1, FHOD1, HSP90B1, IQCB1, HACL1, OSGEPL1, HYLS1, CCDC138, CASP3, MMGT1, IMPA2, DENND2B, HADH, MAP1LC3A,
PCF11, TIPE1, ANAPC4, OSGIN1, ILK, CDC34, PSMC3IP, MCM6, PSMG2, MATR3, RFESD, RUMY2, CBR4, HACD2, GNB2, HNRNPD, RPS7, KCNMA1, KNTC1, MYL6, NABP1, TOP2A, S100A11, MAPRE3, NEU1,
ZNF467, PRPS2, HSP90AB3P, RAB12, TP53INP1, MAP2K4, CIRSR, NAGK, PFAS, TPM2, ATP6V0E1, AJUBA, PCGF5, RANBP1, CHAC2, GABARAPL1, ZNF395, ECPAS, STMN1, RPS11, TRIM47, TMEM218, RAP1GDS1, CNOT7, NUFIP1,
NSL1, SLC8B1, SOWAHC, GATM, TSPAN10, CPSF6, TAF10, SMC2, CGB7, TRAP1, CLCN7, GBP3, KRR1, ATIC, IMPDH2, MRPS28, CSGALNACT1, SMAGP, BIRC5, MORF4L2, TMEM14EP, DERL2, PFKFB4, PPFIBP2, FANCB,
SLC37A4, PCCB, STOML2, UQCR10, TMEM14B, TUT4, ORMDL3, KLC1, SYPL1, UNC93B1, KRT24, DUSP16, CERT1, SULT1A1, ZMYM1, ATPAF1, FOXL2, ERCC2, NSF, VGLL4, YIPF2, ING5, SFXN4, LAMA3, PSEN1,
MTCH1, FAM89B, NUDCD3, UBE2C, RRM1, SH3PXD2A, MCM9, SLC4A11, GEMIN5, ANXA2P2, IFT52, SLC20A1, ZRANB2, BEND7, ZNF558, IPO9, AFP, PTPRK, CHIC2, TPRG1L, LRRK1, SPRYD4, KIF11, COQ2, ZDHHC1,
FAR1, XRCC3, HMGA2, BDNF, ARHGEF6, MTRR, TMEM158, SLC25A4, METAP2, GRB14, SH2D5, MYLK, LSP1, HACL2, F2R, APH1A, AK1, MFAP3, SEC13, DEPTOR, RBPMS2, VLDLR, NME3, DAP, NOL12,
FOXO4, MTFR2, FBXL12, FERMT2, SAMD11, RANBP2, FRMD8P1, ELF3, HMGB2, ST7, DIMT1, E2F2, TIMELESS, FDXACB1, SCCPDH

Study: PMC5691083
